Organism: Homo sapiens
Source: Enrichr library ARCHS4 TFs Coexp
Set type: genes whose expression correlates most with the named gene across public RNA-seq samples
Resource: http://amp.pharm.mssm.edu/archs4

Genes (299):
FAM78A, TP53I13, RAB35, TALDO1, GSDMD, ICAM3, TRADD, EGLN2, HLA-B, NCF1, MAN2B1, NUCB1, ATP2A3, FCGR3A, HLA-C, TFEB, PYCR2, VASP, ARL6IP4, SDF4, ARHGAP4, PLEKHO2, DPP7, NHERF1, GNAI2,
FASTK, TYK2, ARRB2, RPS6KA1, RARA, CYBC1, ORAI1, IKBKG, UBXN6, LRWD1, MAF1, SIGLEC9, EML3, RAB5C, TNFRSF1A, RFX1, GRK2, NCF4, DRGX, IMPDH1, TOM1, RPL28, NELFB, ARF5, MAP2K3,
TAP1, DNM2, RALY, ABCA7, RNF166, NOP53, GMIP, UBA7, PPP6R1, GZMM, ARHGAP30, TFE3, MBOAT7, CXXC1, RELA, GRN, RP11-815J4.7, RP4-583P15.15, NAPA, GRINA, MAP1S, UNC93B1, PPP1R12C, SECTM1, FLOT2,
ARHGAP45, THEMIS2, GRK6, MOB2, TNFRSF14, GAS2L1, CORO7, SASH3, ACADVL, LRRC25, IKBKB, CCM2, NADK, ITGB2, XAB2, LRCH4, ABHD13, TADA3, NR1H2, MYO9B, CTDSP1, ACTR2, STUB1, UNC13D, TRIM8,
GNB2, PRKD2, PNKP, C19orf38, ATG4D, PTGES2, AKR7A2, PPP1R18, UPF1, SELPLG, MAP3K11, S1PR4, DNASE1L1, B3GNT8, CHMP4B, BORCS6, WAS, SLC10A3, R3HDM4, LIME1, TAGLN2, EHD1, STAT6, CFP, RNASET2,
TNFSF12, FGR, GPSM3, AP5B1, PHF1, DPEP2, MGAT1, LSP1, PLEKHM2, RAB1B, FERMT3, SHKBP1, SAP25, PBXIP1, ZNF865, PARP10, NAA80, RAB43, EHBP1L1, RAC2, HLA-E, FCRL6, KRI1, AP5Z1, NELFE,
FBRS, ZNF787, PILRA, TYMP, EMP3, C11orf21, BID, RPS6KA4, TNFRSF1B, CORO1B, CCND3, CORO1A, RGL2, MED15, LAPTM5, FMNL1, CSNK1G2, PIK3CD, SPI1, OGFR, TYROBP, RELB, ZYX, WDTC1, GHDC,
ABTB1, CEBPD, TMEM250, RPL37AP1, HCK, SLC18A2, SHARPIN, PXN, RHOG, GAA, DCAF15, NFAM1, TBC1D10C, MVP, KIAA2013, RGS19, LFNG, ZDHHC18, NBEAL2, RXRA, PTPN6, APBB1IP, YPEL3, PRKCD, FBXW5,
ARHGDIA, WIPF1, ADGRE5, ARSA, METRNL, HLA-A, ESRRA, LMF2, ARHGAP27, PNPLA6, ABCD1, HSPA8P3, NINJ1, FLII, LIMD2, MAPKAPK3, SYNGR2, STK11, DOK3, FCGRT, TSC22D4, SBNO2, EIF2A, BCL3, DOK2,
MAP2K2, NAPRT, PPM1M, LYL1, TNIP1, TGFB1, ZBTB7B, ABHD17A, ABHD16B, ANXA11, ARAP1, VSIR, LRP10, TLE5, DGKZ, SH3BP1, CEBPB, TWF2, CTDNEP1, MAPKAPK2, KIR2DL3, SIPA1, USF2, HK3, RIN3,
HCLS1, MYO1F, ADAM8, CYTH4, ARAF, PKN1, STK40, PSTPIP1, TRAPPC14, POLD4, COTL1, STXBP2, CLTB, CYBA, MSRB1, EFHD2, CAPN1, FGD3, SSBP4, NCF1C, CPTP, WDR81, GPR108, STX10, HDAC10,
LILRB3, UBALD2, OSCAR, KLF16, SERPINB1, HSF1, CSK, ARHGEF1, OAZ1, TRABD, SH3BP5L, TCIRG1, SLC38A10, DEF6, GPX1, MED25, TOMM20P2, LGALS9, CLCN7, AGPAT2, TMEM259, RILP, ANAPC2, SUN2

Set: ZNF524 human tf ARCHS4 coexpression
